# Parkinson Disease

Organism: Homo sapiens
Source: Comparative Toxicogenomics Database

Marker or mechanism genes (96):
- ABCB1 (ATP binding cassette subfamily B member 1): PMID 20558393
- ADARB2 (adenosine deaminase RNA specific B2 (inactive)): PMID 25475535
- AIF1 (allograft inflammatory factor 1): PMID 19276553
- ALDH2 (aldehyde dehydrogenase 2 family member): PMID 24491970
- ATP13A2 (ATPase cation transporting 13A2): PMID 23628791, 25149416
- ATPSYNBETA: PMID 18353766
- BAG5 (BAG cochaperone 5): PMID 28348719
- BDNF (brain derived neurotrophic factor): PMID 19276553
- BST1 (bone marrow stromal cell antigen 1): PMID 19915576
- CEACAM6 (CEA cell adhesion molecule 6): PMID 25475535
- CNTNAP2 (contactin associated protein 2): PMID 25475535
- CNX99A: PMID 18353766
- COL19A1 (collagen type XIX alpha 1 chain): PMID 25475535
- CP (ceruloplasmin): PMID 19159062, 25758665
- CPR64AA: PMID 18353766
- CPR66D: PMID 18353766
- CYP2D6 (cytochrome P450 family 2 subfamily D member 6 (gene/pseudogene)): PMID 14991823, 15174030
- CYP2E1 (cytochrome P450 family 2 subfamily E member 1): PMID 16510128
- DEFA4 (defensin alpha 4): PMID 25475535
- DNM1L (dynamin 1L): PMID 28215578
- DRAXIN (dorsal inhibitory axon guidance protein): PMID 25475535
- EDN1 (endothelin 1): PMID 19276553
- ENO2 (enolase 2): PMID 30236862
- FAX: PMID 18353766
- FBP1 (fructose-bisphosphatase 1): PMID 18353766
- FCER2 (Fc epsilon receptor II): PMID 25475535
- FGB (fibrinogen beta chain): PMID 23233872
- GAK (cyclin G associated kinase): PMID 20711177
- GBA1 (glucosylceramidase beta 1): PMID 20947659, 25064009
- GFAP (glial fibrillary acidic protein): PMID 19276553
- GPDH1: PMID 18353766
- GSTA4 (glutathione S-transferase alpha 4): PMID 16510128
- GSTM1 (glutathione S-transferase mu 1): PMID 17449559
- GSTP1 (glutathione S-transferase pi 1): PMID 17190945, 23721876
- HBG1 (hemoglobin subunit gamma 1): PMID 25475535
- HFE (homeostatic iron regulator): PMID 16824219
- HLA-DRA (major histocompatibility complex, class II, DR alpha): PMID 20711177
- HLA-DRB5 (major histocompatibility complex, class II, DR beta 5): PMID 27713094
- HMOX1 (heme oxygenase 1): PMID 21318773
- HSC70-3: PMID 18353766
- HSPA9 (heat shock protein family A (Hsp70) member 9): PMID 16565515
- IGF1R (insulin like growth factor 1 receptor): PMID 19276553
- IGF2 (insulin like growth factor 2): PMID 19276553
- IGF2R (insulin like growth factor 2 receptor): PMID 19276553
- IL6 (interleukin 6): PMID 21318773
- INS (insulin): PMID 19276553
- INSR (insulin receptor): PMID 19276553
- LRRK2 (leucine rich repeat kinase 2): PMID 17388990, 19915575, 19915576, 20205471, 22043175
- MAG (myelin associated glycoprotein): PMID 19276553
- MAOA (monoamine oxidase A): PMID 17449559
- MAOB (monoamine oxidase B): PMID 21318773
- MAP2 (microtubule associated protein 2): PMID 30236862
- MAP3K5 (mitogen-activated protein kinase kinase kinase 5): PMID 21815648
- MAPT (microtubule associated protein tau): PMID 19915575, 20711177
- MIR181C (microRNA 181c): PMID 28770951
- MLP60A: PMID 18353766
- MTA1 (metastasis associated 1): PMID 27044752
- MTHFR (methylenetetrahydrofolate reductase): PMID 30726997
- NCAPG2 (non-SMC condensin II complex subunit G2): PMID 25475535
- NECTIN2 (nectin cell adhesion molecule 2): PMID 25475535
- NGF (nerve growth factor): PMID 19276553
- NOS1 (nitric oxide synthase 1): PMID 26383258
- NQO1 (NAD(P)H quinone dehydrogenase 1): PMID 17188257
- OBP99B: PMID 18353766
- PARK16 (Parkinson disease 16 (susceptibility)): PMID 19915575, 19915576
- PARK7 (Parkinsonism associated deglycase): PMID 15784737, 17010972, 20423725, 20800516, 22043175
- PINK1 (PTEN induced kinase 1): PMID 17010972, 21366594, 22043175, 24374061, 25149416
- POR (cytochrome p450 oxidoreductase): PMID 18353766
- PPARGC1A (PPARG coactivator 1 alpha): PMID 30236862
- PRKN (parkin RBR E3 ubiquitin protein ligase): PMID 12588799, 15198987, 15882845, 16573651, 17010972
- PRM: PMID 18353766
- RAB32 (RAB32, member RAS oncogene family): PMID 38858457
- RDGA: PMID 18353766
- RETININ: PMID 18353766
- RHOV (ras homolog family member V): PMID 18353766
- RPL14 (ribosomal protein L14): PMID 18353766
- RPL23A (ribosomal protein L23a): PMID 18353766
- RPL6 (ribosomal protein L6): PMID 18353766
- RPS8 (ribosomal protein S8): PMID 18353766
- RTNL1: PMID 18353766
- SERPINA4 (serpin family A member 4): PMID 18353766
- SLC18A2 (solute carrier family 18 member A2): PMID 16112329, 34774656
- SLC2A14 (solute carrier family 2 member 14): PMID 25475535
- SLC30A10 (solute carrier family 30 member 10): PMID 25149416
- SLC6A3 (solute carrier family 6 member 3): PMID 16112329, 16963468, 19590691, 9763484
- SNCA (synuclein alpha): PMID 11535288, 12151787, 12732244, 12885775, 14535945
- SOD1 (superoxide dismutase 1): PMID 16353238, 21318773
- SOD2 (superoxide dismutase 2): PMID 17188257, 18353766, 25279756
- TALDO1 (transaldolase 1): PMID 23233872
- TCL1B (TCL1 family AKT coactivator B): PMID 25475535
- TH (tyrosine hydroxylase): PMID 30236862
- TMEM230 (transmembrane protein 230): PMID 27270108
- TNF (tumor necrosis factor): PMID 21318773
- TRPM2 (transient receptor potential cation channel subfamily M member 2): PMID 27957685
- UPP1 (uridine phosphorylase 1): PMID 18353766
- VPS35 (VPS35 retromer complex component): PMID 25149416

Therapeutic target genes (11):
- DDC (dopa decarboxylase): PMID 11445284, 2969953
- DDIT4 (DNA damage inducible transcript 4): PMID 17005863
- DRD1 (dopamine receptor D1): PMID 8558425
- DRD2 (dopamine receptor D2): PMID 8558425
- GDNF (glial cell derived neurotrophic factor): PMID 11031079, 16324109
- HGF (hepatocyte growth factor): PMID 16791285
- HSPA1A (heat shock protein family A (Hsp70) member 1A): PMID 15585408
- KCNJ4 (potassium inwardly rectifying channel subfamily J member 4): PMID 18619942
- NEAT1 (nuclear paraspeckle assembly transcript 1): PMID 38636570
- SLC38A2 (solute carrier family 38 member 2): PMID 35728354
- SOD1 (superoxide dismutase 1): PMID 16353238, 21318773

Identifier: MESH:D010300
